Organism: Sus scrofa
Source: Gene Ontology annotations
Aspect: cellular component
Evidence codes: EXP inferred from experiment; IBA biological aspect of ancestor; IEA electronic annotation; ISS sequence or structural similarity

Genes annotated directly (14):
- CALR (calreticulin): located in, EXP PMID:2016321; IEA
- CCDC134 (coiled-coil domain containing 134): is active in, IBA; IEA
- DNAJB9 (DnaJ heat shock protein family (Hsp40) member B9): is active in, IBA
- EOGT (EGF domain specific O-linked N-acetylglucosamine transferase): is active in, IBA
- HSP90B1 (heat shock protein 90 beta family member 1): located in, IEA; ISS
- HSPA5 (heat shock protein family A (Hsp70) member 5): is active in, IBA | located in, IEA; ISS
- MINPP1 (multiple inositol-polyphosphate phosphatase 1): is active in, IBA; IEA
- P4HB (prolyl 4-hydroxylase subunit beta): is active in, IEA | located in, IEA
- RNASET2 (ribonuclease T2): located in, IEA; ISS
- SELENOF (selenoprotein F): located in, IEA | is active in, IBA
- SUMF1 (sulfatase modifying factor 1): is active in, IEA | located in, IEA
- SUMF2 (sulfatase modifying factor 2): is active in, IEA | located in, IEA
- TOR4A (torsin family 4 member A): is active in, IBA
- TXNDC12 (thioredoxin domain containing 12): is active in, IBA | located in, IEA | part of, IEA

Genes annotated directly: located in, IEA (40):
A0A8W4FL82, CALR3, COLGALT1, CYP2W1, DNAJB11, DNAJC10, DNAJC3, EDEM3, ERP27, ERP29, ERP44, FLT3, GPX7, GPX8, H6PD, HYOU1, JMJD8, LOC100736962, MZB1, P4HA1, P4HA2, P4HA3, PDIA2, PDIA3, PDIA4,
PDIA6, POGLUT1, POGLUT2, PPIB, RCN1, RCN3, SERPINH1, SIL1, TMEM43, TOR1A, TOR2A, TXNDC16, TXNDC5, UGGT1, UGGT2

Genes annotated directly: is active in, IEA (6):
GGCX VKORC1 TBXAS1 PTGS1 PTGS2 PTGIS

Genes annotated directly: is active in, IBA | located in, IEA (8):
CLN6, ERAP2, ERLEC1, FOXRED2, OS9, RDH5, TOR1B, TOR3A

Further genes annotated to more specific terms (8):
- CALU (calumenin)
- CASQ1 (calsequestrin 1)
- CASQ2 (calsequestrin 2)
- CLU (clusterin)
- LRPAP1 (LDL receptor related protein associated protein 1)
- SEL1L (SEL1L adaptor subunit of ERAD E3 ubiquitin ligase)
- SRL (sarcalumenin)
- SYVN1 (synoviolin 1)

GO term: endoplasmic reticulum lumen
The volume enclosed by the membranes of the endoplasmic reticulum.
Identifier: GO:0005788
Synonyms: cisternal lumen; endoplasmic reticulum cisterna; ER cisterna; ER lumen
Parent terms: is a intracellular organelle lumen; part of endoplasmic reticulum
Child terms with annotated genes: sarcoplasmic reticulum lumen (6); luminal surveillance complex (2); rough endoplasmic reticulum lumen (1); perinuclear endoplasmic reticulum lumen (1)
